Organism: Caenorhabditis elegans
Source: Alliance of Genome Resources disease annotations
Evidence codes: IEA electronic annotation

Associated genes (1):
- pat-3 (Integrin beta pat-3): implicated via orthology, IEA based on ITGB2 (Hsa)

Further genes annotated to more specific terms (2):
- rgef-1 (Ras guanyl-releasing protein 3)
- unc-112 (Protein unc-112)

Disease: leukocyte adhesion deficiency
A combined T cell and B cell immunodeficiency that is characterized by defects affecting how white blood cells respond and travel to the site of a wound or infection affecting the immune system.
Identifier: DOID:6612
Synonyms: congenital leukocyte adherence deficiency; Leukocyte-Adhesion Deficiency Syndrome; Leukocyte-Adhesion Deficiency Syndromes
Parent terms: is a autosomal recessive disease; is a combined T cell and B cell immunodeficiency; is a leukocyte disease
Child terms with annotated genes: leukocyte adhesion deficiency 1 (2); leukocyte adhesion deficiency 3 (2)
